# GOBP_PURINE_NUCLEOBASE_BIOSYNTHETIC_PROCESS

Organism: Mus musculus
Source: MSigDB 2026.2.Mm, GO biological process

purine nucleobase biosynthetic process

Members (9):
Ada, Aprt, Gart, Hprt1, Paics, Ppat, Prps1, Prps1l3, Shmt1

Exact source: GO:0009113
